# abnormal AMPA-mediated synaptic currents

Organism: Mus musculus
Source: Mouse Genome Informatics, Mammalian Phenotype annotations of single-gene genotypes

change in the measured amplitude, current density or duration of response to stimulation of AMPA receptors

Genes whose perturbation gives this phenotype (12):
- Dlg4 (discs large MAGUK scaffold protein 4): Dlg4<tm1Rlh>/Dlg4<tm1Rlh> PMID:17148601
- Akap5 (A kinase anchor protein 5): Akap5<tm1.1Jsco>/Akap5<tm1.1Jsco> PMID:18711127; Akap5<tm1Mdaq>/Akap5<tm1Mdaq> PMID:23100425
- Cacng8 (calcium channel, voltage-dependent, gamma subunit 8): Cacng8<tm1.1Suto>/Cacng8<tm1.1Suto> PMID:22002768
- Stx1b (syntaxin 1B): Stx1b<tm1Tmis>/Stx1b<tm1Tmis> PMID:24587181
- Ppp1r9b (protein phosphatase 1, regulatory subunit 9B): Ppp1r9b<tm1Jfe>/Ppp1r9b<tm1Jfe> PMID:10922077
- Gria2 (glutamate receptor, ionotropic, AMPA2 (alpha 2)): Gria2<tm1Rsp>/Gria2<+> PMID:7502080; Gria2<tm2Rsp>/Gria2<tm2Rsp> PMID:10195181; Gria2<tm2Rsp>/Gria2<+> PMID:10195181; 3 more
- Vrk3 (vaccinia related kinase 3): Vrk3<Gt(YTA189)Byg>/Vrk3<Gt(YTA189)Byg> PMID:28899869
- Cacng2 (calcium channel, voltage-dependent, gamma subunit 2): Cacng2<tm1.1Suto>/Cacng2<tm1.1Suto> PMID:20547132; Cacng2<tm2.1Suto>/Cacng2<tm2.1Suto> PMID:20547132
- Grin2b (glutamate receptor, ionotropic, NMDA2B (epsilon 2)): Grin2b<tm1Mim>/Grin2b<tm1Mim> PMID:22153375; Grin2b<tm1.1(Grin2a)Bjha>/Grin2b<tm1.1(Grin2a)Bjha> PMID:22153375
- Arc (activity regulated cytoskeletal-associated protein): Arc<tm1.1Kuhl>/Arc<tm1.1Kuhl> PMID:17088213
- Gria4 (glutamate receptor, ionotropic, AMPA4 (alpha 4)): Gria4<tm1.1Mony>/Gria4<tm1.1Mony> PMID:17296559
- Adarb1 (adenosine deaminase, RNA-specific, B1): Adarb1<tm1Phs>/Adarb1<tm1Phs> PMID:10894545

Further genes annotated to more specific terms (13):
Atad1 Cdc42ep4 Gpr158 Gria1 Grin1 Kalrn Mapk8ip2 Nlgn3 Rps6ka3 Shisa7 Shisa9 Slc17a6 Syngap1

Identifier: MP:0002885
Parent terms: is a abnormal glutamate-mediated receptor currents
Child terms with annotated genes: absence of AMPA-mediated synaptic currents (2); enhanced AMPA-mediated synaptic currents (5); reduced AMPA-mediated synaptic currents (10)
